Set: GAL4
Organism: Saccharomyces cerevisiae
Source: YeastEnrichr library PPI Hubs BioGRID 2018
Set type: interaction partners of the named gene

Genes (87):
ADA2, AHC1, AHP1, BAG7, BLM10, CCL1, CCT8, CPR1, CRM1, EAF6, EPL1, GAL1, GAL11, GAL3, GAL4, GAL80, GAL83, GCN5, GPP1, HAP5, HEK2, HHO1, HTA1, HXT6, INO2,
ISW1, MED4, MED6, MED7, MHR1, NAB2, NHP6B, NOG1, PAB1, PGD1, RAD2, RAD6, RAP1, RPB11, RPC10, RPO21, RPS3, RPT1, RPT2, RPT3, RPT4, RPT5, RPT6, RRP5, SGT2,
SIR4, SNF1, SNF11, SNF12, SNF2, SPT15, SPT20, SPT3, SPT7, SRB2, SRB4, SRB5, SRB6, SRB7, SRB8, SSN3, SSN8, STI1, SUA7, SUP35, SWI3, TAF10, TAF11, TAF12, TAF13,
TAF4, TAF5, TAF6, TAF7, TFB4, TIF1, TIF2, TRA1, YDJ1, YDR098C-B, YDR316W-B, YSP2
